microRNA set: Socs5
Species: Mus musculus
Database: miEAA, NPInter mature

microRNAs (7):
mmu-miR-1950, mmu-miR-200b-3p, mmu-miR-200c-3p, mmu-miR-429-3p, mmu-miR-466l-3p, mmu-miR-680, mmu-miR-804
